Disease: Hypothalamic amenorrhea
Species: Homo sapiens
Database: DisGeNET, all sources
UMLS: C0341862
Class: Disease or Syndrome

Score below 0.1, mostly text-mined (10):
LEP, FGFR1, IAPP, IGF1, IGFBP4, PPY, TAC3, VDR, STC2, PAPPA2
